Organism: Caenorhabditis elegans
Source: WormEnrichr library GO Biological Process 2018
Set type: genes annotated to a Gene Ontology biological process

Genes (22):
acaa-2, acdh-10, acdh-7, acdh-8, C32E8.9, cpt-2, ech-1.1, ech-1.2, ech-4, ech-5, ech-6, ech-7, ech-8, ech-9, hach-1, hacl-1, hadb-1, kat-1, maoc-1, paqr-1, T02G5.7, ZK550.6

Gene set: fatty acid oxidation (GO:0019395)
